mercury ion transport
Bos taurus, Gene Ontology annotations

The directed movement of mercury (Hg) ions into, out of or within a cell, or between cells, by means of some agent such as a transporter or pore.

Identifier: GO:0015694
Synonyms: mercury transport
Parent terms: is a transition metal ion transport; is a monoatomic cation transmembrane transport; part of detoxification of mercury ion
Aspect: biological process
Evidence codes: IEA electronic annotation

Genes annotated directly (1):
- SLC39A8 (solute carrier family 39 member 8): involved in, IEA
